Organism: Aspergillus nidulans FGSC A4
Source: Gene Ontology annotations
Aspect: biological process
Evidence codes: IEA electronic annotation

Genes annotated directly (1):
- schA (serine/threonine protein kinase SCH9): involved in, IEA

GO term: regulation of amino acid biosynthetic process
Any process that modulates the frequency, rate or extent of cellular amino acid biosynthetic process.
Identifier: GO:2000282
Synonyms: regulation of cellular amino acid anabolism; regulation of cellular amino acid biosynthesis; regulation of cellular amino acid biosynthetic process; regulation of cellular amino acid formation; regulation of cellular amino acid synthesis
Parent terms: is a regulation of amino acid metabolic process; is a regulation of biosynthetic process
Regulates: regulates amino acid biosynthetic process
